Organism: Homo sapiens
Source: miEAA, miRTarBase mature

microRNAs (1):
hsa-miR-16-5p

microRNA set: MAIP1
